Disease: neuronal ceroid lipofuscinosis 10
Species: Saccharomyces cerevisiae S288C
Database: Alliance of Genome Resources disease annotations
Description: A neuronal ceroid lipofuscinosis that has material basis in homozygous or compound heterozygous mutation in the CTSD gene on chromosome 11p15.
Identifier: DOID:0110725
Synonyms: cathepsin D deficiency; Ceroid Lipofuscinosis, Neuronal, Cathepsin D-Deficient; CLN10; congenital neuronal ceroid lipofuscinosis; CTSD-RELATED DISORDER; neuronal ceroid lipofuscinosis due to cathepsin D deficiency
Parent terms: is a autosomal recessive disease; is a neuronal ceroid lipofuscinosis
Evidence codes: IEA electronic annotation

Associated genes (1):
- PEP4 (proteinase A): implicated via orthology, IEA based on CTSD (Hsa), Ctsd (Mmu)
